# COLO-320-HSR

Organism: Homo sapiens
Source: Harmonizome dataset COSMIC Cell Line Gene CNV Profiles
Set type: cell line
Association: gene-cell line associations by copy number variation of gene across cell lines
Measurement: copy number variation by microarray

disease: colorectal adenocarcinoma (Cell Line Ontology, CLO_0002547)

High copy number (91):
- IMP4 (IMP U3 small nucleolar ribonucleoprotein 4)
- GYPC (glycophorin C (Gerbich blood group))
- POLR2D (RNA polymerase II subunit D)
- BIN1 (bridging integrator 1)
- IWS1 (interacts with SUPT6H, CTD assembly factor 1)
- AMMECR1L (AMMECR1 like)
- MZT2B (mitotic spindle organizing protein 2B)
- SAP130 (Sin3A associated protein 130)
- CYP27C1 (cytochrome P450 family 27 subfamily C member 1)
- TUBA3E (tubulin alpha 3e)
- WDR33 (WD repeat domain 33)
- LOC389033
- CNTNAP5 (contactin associated protein family member 5)
- MYO7B (myosin VIIB)
- UGGT1 (UDP-glucose glycoprotein glucosyltransferase 1)
- MAP3K2 (mitogen-activated protein kinase kinase kinase 2)
- VMA22 (vacuolar ATPase assembly factor VMA22)
- GPR17 (G protein-coupled receptor 17)
- LIMS2 (LIM zinc finger domain containing 2)
- CCDC74B (coiled-coil domain containing 74B)
- LOC151121
- HS6ST1 (heparan sulfate 6-O-sulfotransferase 1)
- PTPN18 (protein tyrosine phosphatase non-receptor type 18)
- ERCC3 (ERCC excision repair 3, TFIIH core complex helicase subunit)
- PROC (protein C, inactivator of coagulation factors Va and VIIIa)
- MIR4783 (microRNA 4783)
- SMPD4 (sphingomyelin phosphodiesterase 4)
- SFT2D3 (SFT2 domain containing 3)
- RAB6C (RAB6C, member RAS oncogene family)
- SNORD37 (small nucleolar RNA, C/D box 37)
- BORA (BORA aurora kinase A activator)
- DIS3 (DIS3 exosome endoribonuclease and 3'-5' exoribonuclease)
- MZT1 (mitotic spindle organizing protein 1)
- ATP5F1EP2 (ATP synthase F1 subunit epsilon pseudogene 2)
- PDX1 (pancreatic and duodenal homeobox 1)
- CDX2 (caudal type homeobox 2)
- PIBF1 (progesterone immunomodulatory binding factor 1)
- KLF5 (KLF transcription factor 5)
- H2BC18 (H2B clustered histone 18)
- H3C13 (H3 clustered histone 13)
- FCGR1A (Fc gamma receptor Ia)
- BCL9 (BCL9 transcription coactivator)
- FMO5 (flavin containing dimethylaniline monoxygenase 5)
- CHD1L (chromodomain helicase DNA binding protein 1 like)
- ACP6 (acid phosphatase 6, lysophosphatidic)
- PRKAB2 (protein kinase AMP-activated non-catalytic subunit beta 2)
- H2BC21 (H2B clustered histone 21)
- H2AC21 (H2A clustered histone 21)
- H2AC20 (H2A clustered histone 20)
- BOLA1 (bolA family member 1)
- LINC00624 (long independently transcribed non-coding RNA 624)
- NBPF13P (NBPF member 13, pseudogene)
- OTUD7B (OTU deubiquitinase 7B)
- MTMR11 (myotubularin related protein 11)
- SF3B4 (splicing factor 3b subunit 4)
- SV2A (synaptic vesicle glycoprotein 2A)
- PLEKHO1 (pleckstrin homology domain containing O1)
- VPS45 (vacuolar protein sorting 45 homolog)
- APH1A (aph-1A gamma-secretase subunit)
- ANP32E (acidic nuclear phosphoprotein 32 family member E)
- C1orf54 (chromosome 1 open reading frame 54)
- CA14 (carbonic anhydrase 14)
- PRPF3 (pre-mRNA processing factor 3)
- MRPS21 (mitochondrial ribosomal protein S21)
- RPRD2 (regulation of nuclear pre-mRNA domain containing 2)
- TARS2 (threonyl-tRNA synthetase 2, mitochondrial)
- GOLPH3L (golgi phosphoprotein 3 like)
- ENSA (endosulfine alpha)
- FALEC (focally amplified lncRNA regulator of ECM1)
- HORMAD1 (HORMA domain containing 1)
- CTSS (cathepsin S)
- CTSK (cathepsin K)
- ECM1 (extracellular matrix protein 1)
- MIR4257 (microRNA 4257)
- MCL1 (MCL1 apoptosis regulator, BCL2 family member)
- ADAMTSL4 (ADAMTS like 4)
- LRATD2 (LRAT domain containing 2)
- POTEF (POTE ankyrin domain family member F)
- DUSP22 (dual specificity phosphatase 22)
- PCAT1 (prostate cancer associated transcript 1)
- SNORA9 (small nucleolar RNA, H/ACA box 9)
- H4C14 (H4 clustered histone 14)
- H3C14 (H3 clustered histone 14)
- H2BC20P (H2B clustered histone 20, pseudogene)
- H2AC19 (H2A clustered histone 19)
- MIR1205 (microRNA 1205)
- LINC02912 (long independently transcribed non-coding RNA 2912)
- CCAT1 (colon cancer associated transcript 1)
- POU5F1B (POU class 5 homeobox 1B)
- MIR1204 (microRNA 1204)
- PVT1 (Pvt1 oncogene)

Low copy number (3):
ZNF705G, HCG4B, ALG1L2
